Phenotype: abnormal pinna reflex
Species: Mus musculus
Database: Mouse Genome Informatics, Mammalian Phenotype annotations of single-gene genotypes
Description: anomaly in the response to an auditory stimulus by a characteristic ear twitch
Identifier: MP:0001485
Synonyms: abnormal ear twitch response; abnormal Preyer's reflex
Parent terms: is a abnormal reflex
Child terms with annotated genes: absent pinna reflex (89)

Genes whose perturbation gives this phenotype (21):
- Adnp (activity-dependent neuroprotective protein): Adnp<em1Goz>/Adnp<+> PMID:34865853
- Atoh1 (atonal bHLH transcription factor 1): Atoh1<trhl>/Atoh1<trhl> PMID:24265785
- Eya2 (EYA transcriptional coactivator and phosphatase 2): Eya2<tm2Px>/Eya2<tm2Px> PMID:33715274; Eya2<tm1Px>/Eya2<tm1Px> PMID:33715274
- Fbxo11 (F-box protein 11): Fbxo11<Jf>/Fbxo11<+> PMID:20057387
- Fgfr1 (fibroblast growth factor receptor 1): Fgfr1<Hspy>/Fgfr1<+> PMID:15630379
- Kmt2d (lysine (K)-specific methyltransferase 2D): Kmt2d<bapa>/Kmt2d<bapa> PMID:30891914
- Map3k1 (mitogen-activated protein kinase kinase kinase 1): Map3k1<goya>/Map3k1<goya> PMID:26542706
- Mecom (MDS1 and EVI1 complex locus): Mecom<Jbo>/Mecom<+> PMID:20057387
- Mir96 (microRNA 96): Mir96<Dmdo>/Mir96<+> PMID:19363478
- Mitf (melanogenesis associated transcription factor): Mitf<mi-enu5>/Mitf<mi-enu5> PMID:15081122
- Otog (otogelin): Otog<twt>/Otog<twt> PMID:11178734; Otog<vbd>/Otog<vbd> PMID:26636018
- Pou3f4 (POU domain, class 3, transcription factor 4): Pou3f4<tm1Cren>/Y PMID:10407036; Pou3f4<Slf>/Pou3f4<Slf> PMID:10587581
- Rgsc796: Rgsc796/Rgsc796<+>
- Rnd3 (Rho family GTPase 3): Rnd3<Gt(OST364657)Lex>/Rnd3<Gt(OST364657)Lex> PMID:21552537
- Sall4 (spalt like transcription factor 4): Sall4<tm1Brd>/Sall4<+> PMID:17216607
- Scn8a (sodium channel, voltage-gated, type VIII, alpha): Scn8a<Clth>/Scn8a<+> PMID:19737145; Scn8a<Clth>/Scn8a<+> PMID:20057387
- Sox2 (SRY (sex determining region Y)-box 2): Sox2<ysb>/Sox2<ysb> PMID:12036291
- Srrm4 (serine/arginine repetitive matrix 4): Srrm4<bv>/Srrm4<bv> PMID:423972
- Tfap2a (transcription factor AP-2, alpha): Tfap2a<Mhdador>/Tfap2a<+> PMID:15181535
- Tgif1 (TGFB-induced factor homeobox 1): Tgif1<tm1.1Caw>/Tgif1<tm1.1Caw> PMID:23459932
- Ush1g (USH1 protein network component sans): Ush1g<js>/Ush1g<js> PMID:1442008

Further genes annotated to more specific terms (82):
Ap2a2, Rgsc95, Gy, Msl1, Ush1c, Emx2, Rnf10, Espn, Foxi1, Kcnj10, Spns2, Slc12a2, Slc26a4, Cdh23, Myo6, Klc2, Rida, Gjb6, Six1, Csnk1g3, Lrba, Wbp2, Gpr152, Kl, A830031A19Rik,
Tram2, Atp2b2, Kcne1, Bin2, Gfi1, Otof, Camsap3, Kcnq1, Isl1, Mms22l, Cep250, Rasal2, Peds1, Gpsm2, Rgsc225, Ptprq, Casp3, Cacna1d, Duoxa2, Pou4f3, Mcph1, Gas2l2, Ldhb, Minar2, Fgf3,
Slc12a7, Sun1, Slc20a2, Wdr47, Gdap2, Mkks, Eml1, Kdm5b, Marveld2, Gena160, Atp6v0a4, hb, Lmx1a, Ppil3, Rdx, Myo15a, Oard1, Myo7a, compas, Slc25a21, Ocm, Prss53, Pop4, Prkab1, Agap1,
Ildr1, Setd5, Zfp719, Fbxo33, Pycr2, Mau2, Fads3
